# negative regulation of neuron apoptotic process

Organism: Homo sapiens
Source: Harmonizome dataset GO Biological Process Annotations 2015
Set type: biological process

Any process that stops, prevents, or reduces the frequency, rate or extent of cell death by apoptotic process in neurons. (Gene Ontology, GO_0043524)

Genes (130):
AARS1, ADAM8, ADNP, AGAP2, AGT, ALKBH1, AMBRA1, ANGPT1, APOE, ATP7A, AXL, BARHL1, BAX, BCL2, BCL2L1, BDNF, BIRC8, BRAF, BTG2, C5AR1, CACNA1A, CCL2, CEBPB, CHL1, CITED1,
CLCF1, CLN3, CNTF, CNTFR, CORO1A, CPEB4, CRLF1, DLX1, DNAJC5, DRAXIN, ERBB3, F2R, FAIM2, FGF8, FOXB1, FYN, GABRA5, GABRB2, GABRB3, GCLC, GCLM, GDF5, GDNF, GFRAL, GPI,
GPRASP3, GRIK2, GRIN1, HIF1A, HIPK2, HMOX1, HRAS, HSP90AB1, HTT, ILK, ISL1, ITSN1, JAK2, JUN, KDM2B, KIF14, KRAS, LGMN, LIG4, LRP1, MDK, MECP2, MEF2C, MSH2, MT3,
NAIP, NDNF, NEFL, NES, NGF, NONO, NR4A2, NR4A3, NRAS, NRBP2, NRP1, NTF3, NTF4, NTRK1, NTRK2, OXR1, PARK7, PIK3CA, PINK1, POU4F1, PPARGC1A, PPT1, PRDX2, PRKCG, PRKCI,
PRKN, PSEN1, PTK2B, RASA1, ROCK1, SCT, SET, SIX1, SIX4, SNCA, SNCB, SOD1, SOD2, STAMBP, STAR, STXBP1, SYNGAP1, TFAP2A, TFAP2B, TFAP2D, TGFB3, TOX3, TP73, TYRO3, UBE2V2,
UNC5B, WFS1, XRCC2, XRCC4, ZPR1

Link: http://amigo.geneontology.org/amigo/term/GO:0043524
